microRNA set: SGK494
Species: Homo sapiens
Database: miEAA, miRTarBase mature

microRNAs (21):
hsa-miR-129-5p, hsa-miR-1976, hsa-miR-3614-5p, hsa-miR-3672, hsa-miR-383-5p, hsa-miR-4277, hsa-miR-4279, hsa-miR-4433a-3p, hsa-miR-4524a-3p, hsa-miR-4685-5p, hsa-miR-4768-3p, hsa-miR-4797-5p, hsa-miR-498-5p, hsa-miR-5007-5p, hsa-miR-6500-3p, hsa-miR-6800-3p, hsa-miR-6823-5p, hsa-miR-6837-5p, hsa-miR-6864-3p, hsa-miR-7113-5p, hsa-miR-8055
